# MFSD1

Organism: Homo sapiens
Source: miEAA, NPInter mature

microRNAs (22):
- hsa-miR-3160-3p
- hsa-miR-376b-3p
- hsa-miR-296-3p
- hsa-miR-876-5p
- hsa-miR-920
- hsa-miR-1912-3p
- hsa-miR-646
- hsa-miR-649
- hsa-miR-22-3p
- hsa-miR-1208
- hsa-miR-3133
- hsa-miR-141-3p
- hsa-miR-665
- hsa-miR-4300
- hsa-miR-603
- hsa-miR-1915-3p
- hsa-miR-200a-3p
- hsa-miR-330-3p
- hsa-miR-548b-3p
- hsa-miR-154-3p
- hsa-miR-376a-3p
- hsa-miR-487a-3p
